Organism: Homo sapiens
Source: Harmonizome dataset GeneRIF Biological Term Annotations
Set type: biological term
Association: gene-biological term associations from literature-supported statements describing functions of genes
Measurement: association by literature curation

Genes (678):
IL2, INHA, THBS1, PEA15, B3GAT1, AGO2, CRIPTO, AKT1, CREB3L1, DAPK1, KRT72, CABYR, L1CAM, RHOB, KLF9, VCP, CXCL8, ANO1, PSAP, VDR, CCR7, RPL15, THPO, CLLU1, ICAM1,
TDG, ANXA2, LAMC2, HSD11B2, ERG, MAP2K1, FIP1L1, ENG, SLC18A2, PRKCI, AGR2, MIR499A, UHRF1, STEAP2, HHIP, HSP90B1, ACADVL, NCR3, CD1A, TFG, FASLG, IGF1R, LPAR1, PPARG, VIM,
ERCC2, ITGAV, CD44, MED15, GLO1, BCR, POMC, VCAN, KLF6, GSTT1, RARB, KRT15, E2F7, PARP1, ABCB1, MLH1, IGF2BP3, MIR34C, REG4, BIRC5, BUB1B, CDKN1A, UCHL5, CASP1, PDGFRB,
FLCN, ERCC1, KRAS, EPHA10, PIK3CA, APEX1, KLK6, OCLN, NKX2-1, FXYD5, FLT3, MTAP, BSG, PLAU, NR4A2, SP1, SELE, PDGFRA, TRIM33, PIEZO1, DLG1, CD9, SFRP1, TENT5D, EPAS1,
CD24, TGM2, MKNK2, RIPK1, DKK1, APC, RPS6KB1, HSPD1, ALOX5, AGT, ESR1, BARD1, MKNK1, BCL2, CHIC2, CXADR, PTH, GHRHR, RUNX3, HMGA2, VEGFC, CDKN1B, LIN28B, UBE2I, PTGS2,
GNRHR, DICER1, ITGB1, IL22, CTDSPL, TET1, FOXP3, BRCA1, XRCC3, S100A2, CREB3L2, PAK4, SOX9, SMARCA2, NF1, HOXB13, FXYD3, SLC2A1, CD34, ADGRG7, DLX5, IFNB1, MTHFR, MIR221, BCL2L10,
EPHX1, ABCG2, CDH16, TOP2A, SHH, PDLIM7, ITGAX, BRIP1, UBXN2A, PIM1, NME1, PRSS1, NOS2, TNFSF11, MEFV, NFE2, MYH10, FGFR3, RPL41, MTUS1, XRCC2, PRDM1, NAT2, ADRB2, SNAI1,
HAVCR1, NR3C2, HSD17B12, ODAM, KRT7, TNFRSF11A, BECN1, SKP2, TCF7L2, GSTM1, PRSS2, MTOR, VEGFD, CXCL12, MIR155, STK11, DLX2, YES1, IL6, FES, KCNA2, IBSP, DUSP1, ETV6, MTA1,
MIR21, TGFA, IL4, SMAD7, ZFP36, MIR34B, LPL, TLR4, CEACAM6, SCN9A, PDCD6, IDH1, GGT1, MKI67, RIT1, NQO1, RECK, IGFBP3, GRM4, MYO18A, GRPR, TFPI2, PTTG1, E2F1, POSTN,
CTAG1B, ZEB2, SETBP1, CYP2W1, ENO1, RASSF1, CSF3R, DKK3, DERL1, MMP14, KRT5, JUN, BCL2L1, BMI1, COL4A5, IL23R, SLC5A5, TJP1, PRPH2, PODXL, LIPG, SLC6A14, TP63, JAK1, MIR491,
MUC1, MAP2, HTRA1, MIR124-1, EGR1, AVEN, NFE2L2, MCM3, CD274, SERPINB5, DPYD, PTPN11, DNMT1, ONECUT1, NAPSA, CDH11, EED, CDKN2B, CDX2, GHR, SOX11, MATK, ATF3, CLDN16, EFNA2,
SFRP2, VHL, TP73, TNFRSF9, KCNH1, ATM, XIAP, LCN2, AXIN1, FTL, S100A6, JARID2, SAA1, DACT2, WFDC2, TP53, BCL9, REN, CUX1, STAT3, RXRG, AIP, SPINK1, PNLIP, EGFR,
ALPP, GHRH, TGFB1, MCM7, ABCC3, KRT20, EWSR1, MYC, RPA1, BRAF, F2, TRIM29, DNMT3A, RRM1, TIMD4, MIR31, BCL2A1, SPI1, SMARCB1, DLK1, TGFB2, LUC7L2, WT1, IGF2, PRDM2,
CD86, HAVCR2, OSM, CDH1, SIRT1, FUS, PDPN, SRC, SLC3A2, LTB4R, MAP3K3, KDM1A, NFYC, PALB2, ITGB3, MIR200B, PRL, EPCAM, MS4A3, SH2D1A, GUCY2C, MUC20, GPX1, GATA3, HDAC2,
XRCC1, PTEN, LTB4R2, TSPAN1, LGALS3, TPD52, PLAUR, PCM1, YWHAQ, CLDN4, MUC16, ERBB2, TUBB2B, IKZF1, IL1B, MIR196A2, ENPEP, GHSR, CYP2C19, MIR34A, IGF1, CTCF, PLD1, GNLY, BAD,
KCNA1, CREBBP, ALK, NRAS, SCGB2A2, TNC, CLIC4, SSB, IFNA1, ISL1, TNFRSF8, ACTB, KDR, LEP, KITLG, NOX4, SRSF2, ASXL1, SOCS1, TYMS, CLDN2, TIMP2, CFTR, FSCN1, GPC3,
PDCD1, MET, CYP11B2, PIBF1, GDF15, PANX2, DROSHA, PGRMC1, PAX8, MME, CD200, MUC5AC, ABL1, FHIT, AICDA, CHGA, TNFRSF12A, NPAS2, SOD2, VDAC1, CCL3, CDK4, CLDN7, ERBB3, RPA2,
MECOM, SH2B3, FH, CYP1A1, TIMP1, DLGAP5, MSH2, SLC16A7, RET, TNFSF13, DLX6, GSTP1, MMP19, MAPDA, BHLHE40, TYMP, ENTPD5, IRF4, FGF7, GLI1, MIR203A, CXCR4, RBL2, ETV1, NMT1,
RNASET2, CHEK2, TGFB3, CYP19A1, STOML2, CD19, CREB1, KCNA6, STAG2, APP, CCL20, MIR122, DDB2, AKR1B10, AHR, ADRB3, MIR205, SMTN, OGA, TUBB, BCL6, ABHD5, GNAS, NDRG1, EEF1A2,
LEF1, HSPA1A, FOXO3, CBL, EP300, CLDN18, CYP24A1, TFRC, ZEB1, ATF1, ERCC4, XPC, IFI27, KCNJ5, IDH2, SIRPA, DMBT1, S100P, UPP1, GJA1, FAS, MMP3, ERV3-1, GHRL, MIR193B,
TNFRSF11B, TMPRSS2, ABCA5, PANX1, PAX2, UTP20, SOX10, ESR2, PROX1, UCHL3, SFRP5, MLANA, HNF1B, NPM1, CALR, LYN, INA, WNT1, NIPBL, MIR200A, ERAS, SF3B1, MICA, DDR2, MC2R,
NDN, LRP1B, FDFT1, SEPTIN4, CLDN3, CEBPA, EZR, SPA17, BNIP3, CASP9, MPL, CMTM7, BIK, PAK1, ETV4, CTNNB1, HRAS, AURKB, CDKN2A, CDK2AP1, TLCD3A, MMP9, MIR222, AR, USP6,
PANX3, KIT, BCORL1, PON1, STAT1, PMS1, IGFBP7, MAP1LC3A, PTHLH, NCAM1, ZGPAT, AURKA, TET3, SPP1, KRT8, VEGFA, HDAC1, TRIO, PALLD, FBXO5, PPP2CA, CYP1B1, PEPD, RB1, MUC6,
SST, PTGS1, HMGA1, NR4A1, EZH2, PCA3, FOXL2, NES, TFEB, REG1A, FGFR4, GRP, RARA, RASGRP3, BRCA2, GNAQ, SLC16A4, MED12, NFKB1, CSF1R, JAK2, TERT, HIF1A, CSF3, EIF4EBP1,
MUC4, MMP7, AMACR, HDAC9, PROM1, BCL11B, IFITM2, EBAG9, MMP1, ZFHX3, HSPA4, MUC2, DPP3, NGFR, GRN, PINK1, CD226, RUNX2, MAML2, CTSK, IL7R, SYP, ST13, SMAD4, CCND1,
TNF, GBP2, ADIPOQ, RUNX1, MAPK8IP1, YBX1, WWOX, IL18, PAX5, MMP2, MSH6, NOTCH1, MIR10B, L3MBTL1, ANXA1, HK2, CDH13, ALOX15B, MIR433, ZBTB16, CTLA4, SLC7A5, ARTN, HLA-DRB1, TFE3,
SOCS3, STAT5A, FGFR1, UCHL1, IDO1, SERPINE1, PGK1, TGFBR3, TET2, JAK3, STAT5B, DNMT3B, MAPK1, KISS1, MDM2, FRK, UGT1A1, MGMT, PITX2, EML4, HDAC11, SLC16A1, MIR532, ARID1A, PGR,
XPA, KLF4, SKI

Gene list: neoplasms
A benign or malignant tissue growth resulting from uncontrolled cell proliferation. Benign neoplastic cells resemble normal cells without exhibiting significant cytologic atypia, while malignant cells exhibit overt signs such as dysplastic features, atypical mitotic figures, necrosis, nuclear pleomorphism, and anaplasia. Representative examples of benign neoplasms include papillomas, cystadenomas, and lipomas; malignant neoplasms include carcinomas, sarcomas, lymphomas, and leukemias. (Experimental Factor Ontology, EFO_0000616)
